Relations of Homo sapiens SCGN in curated interaction databases, through Pathway Commons

SCGN interacts with ABI2 (IntAct/BioGRID) [PMID 32296183, 33961781]; AGGF1 (IntAct/BioGRID) [PMID 26186194, 28514442, 33961781]; ARFGAP2 (BioGRID) [PMID 21528130]; ATF2 (IntAct/BioGRID) [PMID 26186194, 28514442, 33961781]; ATF7 (IntAct/BioGRID) [PMID 26186194, 28514442, 33961781]; ATP5F1A (BioGRID) [PMID 21528130]; BBS7 (IntAct/BioGRID) [PMID 26186194, 28514442, 33961781]; BBX (IntAct/BioGRID) [PMID 26186194, 28514442, 33961781]; CDC23 (IntAct/BioGRID) [PMID 26186194, 28514442, 33961781]; CNOT1 (BioGRID) [PMID 33961781]; CNOT10 (BioGRID) [PMID 33961781]; CNOT11 (BioGRID) [PMID 33961781]; CNOT2 (BioGRID) [PMID 33961781]; CNOT3 (BioGRID) [PMID 33961781]; CNOT6 (BioGRID) [PMID 33961781]; CNOT6L (BioGRID) [PMID 33961781]; CNOT7 (BioGRID) [PMID 33961781]; CNOT8 (BioGRID) [PMID 33961781]; CNOT9 (BioGRID) [PMID 33961781]; COASY (BioGRID) [PMID 33961781]; CRACR2A (BioGRID) [PMID 33961781]; CROCC (IntAct/BioGRID) [PMID 21528130, 26186194, 28514442, 33961781]; CTF1 (BioGRID) [PMID 33961781]; DDAH2 (BioGRID) [PMID 21528130, 33961781]; DNA2 (BioGRID) [PMID 26186194, 33961781].
SCGN interacts with DOC2A (IntAct/BioGRID) [PMID 21528130, 26186194, 28514442, 33961781]; DTNB (BioGRID) [PMID 33961781]; EBLN2 (BioGRID) [PMID 33961781]; ESYT1 (IntAct/BioGRID) [PMID 26186194, 28514442, 33961781]; EXTL2 (BioGRID) [PMID 33961781]; GNE (BioGRID) [PMID 33961781]; GOLGB1 (IntAct/BioGRID) [PMID 26186194, 28514442, 33961781]; JUNB (BioGRID) [PMID 33961781]; JUND (BioGRID) [PMID 33961781]; KIF14 (IntAct/BioGRID) [PMID 26186194, 28514442, 33961781]; KIF5B (BioGRID) [PMID 21528130]; L2HGDH (BioGRID) [PMID 33961781]; LUZP1 (BioGRID) [PMID 33961781]; MALT1 (BioGRID) [PMID 33961781]; MAPK3 (IntAct) [PMID 30209240]; MLF2 (BioGRID) [PMID 21528130]; NBR1 (IntAct/BioGRID) [PMID 26186194, 28514442, 33961781]; NPRL3 (IntAct/BioGRID) [PMID 26186194, 28514442, 33961781]; NRIP1 (BioGRID) [PMID 33961781]; OPA1 (IntAct/BioGRID) [PMID 26186194, 28514442, 33961781]; OSR2 (BioGRID) [PMID 33961781]; PHKG2 (IntAct/BioGRID) [PMID 26186194, 28514442, 33961781]; PIP4P1 (BioGRID) [PMID 33961781]; PPM1B (BioGRID) [PMID 33961781]; RANBP2 (BioGRID) [PMID 26186194].
SCGN interacts with RAVER1 (IntAct/BioGRID) [PMID 26186194, 28514442, 33961781]; SGPP1 (IntAct/BioGRID) [PMID 26186194, 28514442, 33961781]; SNAP23 (IntAct/BioGRID) [PMID 16189514, 21528130, 26186194, 28514442, 33961781]; SNAP25 (BioGRID) [PMID 33961781]; SNTB2 (BioGRID) [PMID 33961781]; STK3 (BioGRID) [PMID 33961781]; STX10 (BioGRID) [PMID 33961781]; STX12 (BioGRID) [PMID 33961781]; STX3 (BioGRID) [PMID 33961781]; STX4 (IntAct/BioGRID) [PMID 26186194, 28514442, 33961781]; STX6 (BioGRID) [PMID 33961781]; STX7 (BioGRID) [PMID 33961781]; STX8 (BioGRID) [PMID 33961781]; STXBP5 (BioGRID) [PMID 33961781]; TNKS1BP1 (BioGRID) [PMID 33961781]; TUBB3 (BioGRID) [PMID 21528130]; VAMP2 (BioGRID) [PMID 33961781]; VAMP3 (BioGRID) [PMID 33961781]; VAMP7 (BioGRID) [PMID 33961781]; VAMP8 (BioGRID) [PMID 33961781]; VTI1B (BioGRID) [PMID 33961781]; ZC3H12C (BioGRID) [PMID 33961781]; ZDHHC13 (BioGRID) [PMID 33961781]; ZMYM4 (IntAct/BioGRID) [PMID 26186194, 28514442, 33961781].